Organism: Homo sapiens
Source: DSigDB
Evidence: ChEMBL activity

Targets (5):
- CYP2C19 (cytochrome P450 family 2 subfamily C member 19)
- CYP2D6 (cytochrome P450 family 2 subfamily D member 6 (gene/pseudogene))
- CYP2C9 (cytochrome P450 family 2 subfamily C member 9)
- CYP3A4 (cytochrome P450 family 3 subfamily A member 4)
- CYP1A2 (cytochrome P450 family 1 subfamily A member 2)

Compound: minoxidil
